# positive regulation of antral ovarian follicle growth

Organism: Homo sapiens
Source: Gene Ontology annotations
Aspect: biological process
Evidence codes: ISS sequence or structural similarity

Any process that activates or increases the frequency, rate or extent of antral ovarian follicle growth.

Genes annotated directly (1):
- ZP3 (zona pellucida glycoprotein 3): involved in, ISS

Identifier: GO:2000388
Parent terms: is a positive regulation of developmental growth; is a positive regulation of reproductive process; is a regulation of antral ovarian follicle growth
Regulates: positively regulates antral ovarian follicle growth
